Organism: Homo sapiens
Source: miEAA, miRTarBase mature

microRNAs (64):
hsa-miR-1-3p hsa-miR-100-5p hsa-miR-101-3p hsa-miR-1243 hsa-miR-128-3p hsa-miR-139-5p hsa-miR-155-5p hsa-miR-181a-5p hsa-miR-181b-5p hsa-miR-181c-5p hsa-miR-181d-5p hsa-miR-19a-3p hsa-miR-19b-3p hsa-miR-208a-5p hsa-miR-208b-5p hsa-miR-216a-3p hsa-miR-26b-5p hsa-miR-27a-3p hsa-miR-27b-3p hsa-miR-28-5p hsa-miR-30a-5p hsa-miR-30b-5p hsa-miR-30c-5p hsa-miR-30d-5p hsa-miR-30e-5p
hsa-miR-3609 hsa-miR-3613-3p hsa-miR-3654 hsa-miR-3681-3p hsa-miR-369-3p hsa-miR-374a-5p hsa-miR-374b-5p hsa-miR-378a-3p hsa-miR-378b hsa-miR-378c hsa-miR-378d hsa-miR-378e hsa-miR-378f hsa-miR-378h hsa-miR-378i hsa-miR-379-3p hsa-miR-380-3p hsa-miR-3978 hsa-miR-411-3p hsa-miR-422a hsa-miR-4261 hsa-miR-4495 hsa-miR-4496 hsa-miR-454-5p hsa-miR-4638-3p
hsa-miR-494-3p hsa-miR-510-3p hsa-miR-513a-5p hsa-miR-518b hsa-miR-518f-3p hsa-miR-548ah-5p hsa-miR-5692b hsa-miR-5692c hsa-miR-580-3p hsa-miR-642b-5p hsa-miR-651-3p hsa-miR-6883-3p hsa-miR-8062 hsa-miR-875-3p

microRNA set: RAP1B
